spleen (part 2 of 2)
Homo sapiens, Harmonizome dataset HPA Tissue Protein Expression Profiles

A highly vascular ductless organ that is located in the left abdominal region near the stomach or intestine of most vertebrates and is concerned with final destruction of red blood cells, filtration and storage of blood, and production of lymphocytes. (BRENDA Tissue and Enzyme Source Ontology, BTO_0001281)

Set type: tissue
Association: protein-tissue associations by differential expression of protein across tissues
Measurement: protein expression by immunohistochemistry

Low expression, continued:
CENPBD1P, TMEM126A, ENTPD5, GPCPD1, MVB12A, OSCP1, CDC42BPG, DDX53, ERH, PGAM1, PGAM4, SYDE2, ANKRD34B, LRRN2, FAM222B, NCAPG, NDUFAF7, ZNF426, ACAT2, SLC20A1, LANCL1, SPEN, SORL1, ASTN2, ADAP1,
EXOC7, ZNF638, C19orf12, THOC3, COX15, CYP24A1, PHC1, FAM151B, FMR1, COL1A1, ACTR1A, CDKL2, PLD4, GPAT3, MTARC2, ZNF707, METTL9, CRHR2, TNS1, COA6, ORC5, ZNF639, ZNF770, COMMD3-BMI1, C6orf52,
RBMS1, PAXBP1, STK16, RGP1, HERPUD1, GPR137C, FOXK2, OAZ1, SAMD12, RUVBL1, LRFN3, AGPS, TRAIP, PSMD6, ANKAR, NR4A2, CCDC144NL, SMIM7, CCDC166, MACC1, CATSPERG, DESI1, CNMD, EIF2B2, ENTR1,
ZGLP1, ZP2, RGS22, IRS2, ITGA3, FNDC1, DCBLD2, CCDC14, NOS2, UNC5CL, RIPK2, SIPA1L3, SSC5D, SIGMAR1, CTNNBL1, CDK11A, PRMT1, MYO3B, PAFAH1B2, TK2, GEMIN5, ZBTB5, JHY, NENF, ARHGEF17,
CTTN, IPO8, ALG12, MAML2, LINC02897, FBXW5, SERINC2, MAP6D1, PTGIS, CNNM1, PLK5, CAMK1, ARL13A, MBD2, ELOVL3, SWSAP1, ZNF318, MAN2C1, GTF2IRD1, ZC3H8, FLVCR1, CTDNEP1, TMED10, SDC4, CNOT1,
RNF44, SRPX2, SGMS1, BBC3, TPM4, FAM229A, MRPS16, CRYM, LDB1, SLC11A2, ITGB6, BDH2, SF3A3, C2CD2, LINC03042, SLC13A3, CCDC9B, OSBPL1A, C4BPB, FIBIN, SULT2B1, NDUFB7, CTNNA1, ZNF683, DSCR8,
DCTN4, IRGQ, SLC38A2, TEX14, TM2D3, NEK3, MIR3620, PTPRM, ZKSCAN1, ALDH6A1, DDIT4L, TIPE3, MGST2, HGF, CDK5RAP3, ZNF860, C8orf48, RIMOC1, ZNF419, IQGAP2, SLC43A1, ZNF213, NKAIN1, IARS2, TPI1,
CDC14A, RABL3, VPS33A, DUXA, PRPF40B, HMGN5, GSTCD, LRRTM3, TOMM5, RNGTT, HINT2, CLDND1, LPIN2, COG7, LIN9, PLA2G4A, LOC102724876, TEX9, SFXN1, GATD3, ARHGAP26, CCDC134, PGPEP1, MATR3, TSEN54,
LINC00254, EPHB4, COPA, SIK1, TCP10L2, SEL1L3, CPA5, FAP, HNRNPH1, PTF1A, IZUMO3, ACP1, TERB2, FEZ1, P3H1, EVC2, AARSD1, PFKP, RPL35, SHC3, CIMAP2, GINM1, TMEM139, FBXO6, CFAP70,
FHL2, MMGT1, CEP104, KCNK16, NTMT1, RBM33, FRMD7, MYOD1, LRRC46, ACSL4, NISCH, POFUT4, MIER2, ITGB4, TUBE1, SPRYD7, ZBED2, UBXN11, BRD3, APIP, MGA, LINC01599, SZT2, POLR2B, UBFD1,
CNTNAP1, PARP16, PRRC2A, CERS5, DGKQ, PARP11, CARD6, ATP13A5, SPACA9, PCDHA4, SLC35B3, TYSND1, DHRS7B, MSL2, PSMG3, NAT1, AMDHD1, UCP3, FXYD6, HPF1, ATP1A4, SNX1, ABCB5, JMJD6, TWSG1,
FMO1, CTNNA3, ARHGAP9, C15orf40, CDH9, SGPL1, SCYL3, GFOD2, ZNF134, ASPDH, ZNF641, ITGB3BP, CHRNB3, YES1, KLHDC3, FBXO38, PSME3IP1, PRSS55, ELK3, SUPT3H, FERMT1, AADACL4, EMC3, TMEM141, RRP8,
TRIM56, GARIN2, METTL13, SLFN14, PSMA6, PLPP4, TDRD1, CNST, ERCC2, LEUTX, GCH1, TTLL9, PARD6B, GPR153, SGPP1, PTGER4, LRRC18, FAM169BP, PLEKHA4, MFSD11, ZBTB8A, NLRP1, ZBTB8B, S100A1, DMRTA1,
SENP3, MYO1C, ACAA1, SPATA33, SNX15, QNG1, TXNL1, KYAT3, SNAP47, AS3MT, DAP3, LIPI, TMPRSS12, SGSM1, PROSER3, ZNF274, ZNF471, CTSO, PDCL, LRIT2, ZDHHC15, ZSWIM7, MTR, EXOSC1, KIF6,
FZD10, YLPM1, PTPN9, MICALL2, MELTF, P2RY6, EFCAB6, EOLA1, EOLA2, PLEK2, LIMK2, LOC101927144, PTPRK, DNAAF6, NR1H4, ZRANB2, SPCS3, PRR5, ARRDC1-AS1, ZNF266, SH3BGRL2, IDNK, DHFR, FAM229B, ANP32E,
UBALD1, EIF4E, CCDC43, DLEC1, NDFIP1, TENM1, SRPRB, PIERCE2, METTL4, LGI3, HYCC1, KCTD18, SPEF1, KAAG1, ZNF76, LATS1, TCP11L2, TCEAL2, SPRED1, PRR30, MUL1, PIGB, CARF, ZSWIM8, SH3PXD2B,
USP5, VDAC1, POP4, PCSK6, HAUS3, RESF1, CCNE2, LEKR1, TUFM, DMRTA2, TNPO2, RGS7BP, ARFGEF3, PCMTD1, ARHGEF11, TEKT4, ZNF891, EIF2B5, NSUN4, MAPK8IP2, KCTD10, ARHGAP21, EXD3, BRAF, PCCB,
MARK4, TMEM65, AKTIP, DNAJC16, NAA40, ALG5, GTF3C1, PRSS36, SEC24C, TPMT, MIR3064, MAK16, FAM120B, MINAR2, UBE3A, LOC100128398, STKLD1, CDC37L1, CNTFR, MIX23, GNB5, SYDE1, EIF2A, PFN2, VAV3,
ETFBKMT, STC2, ZNF598, DCLK3, SPAG7, INPP5A, SKOR2, KIF20B, KCNMB2, TBX5, APPL2, EIPR1, TNXB, SRBD1, SSTR2, TMEM88, TBL3, PPP2R5D, C1orf185, FLRT1, BOLA2, ABCG1, ACOX1, MTERF1, TRAPPC13,
CLEC4C, SLC39A4, EDN1, PTGFRN, IFT54, IFIT1, WRN, ATP9B, ISX, DPPA5, MAP2K5, WIPF2, PPP2R5C, KLRG2, CCIN, LOC102725513, SUDS3, KCNA4, NCKAP1, SUCO, MAGEE2, ELOVL6, LYPD1, TBC1D31, VXN,
RNF31, DPY19L3, RAB19, CMPK1, CLCN2, SNX33, CCDC18, UCK1, TMC2, ROPN1, LRRC49, APOO, PDE8A, OCIAD1, RIN2, TBC1D12, DNAJC5, IL2, LRTM2, MYO5A, AUH, ARL6IP1, BCAS4, CDC123, LIG3,
MNS1, SKIL, ANGPT4, NSUN5, CEMIP2, LAMB3, PCDHGA1, SUMO4, LRRC63, ECM2, ZNF366, DNAAF10, UBAP2, GHDC, RTN4IP1, TRIM5, NPC1, PGBD2, CTBS, MYO1E, MORF4L2, RIMS1, LRBA, CDCA2, TRARG1,
PELI1, PELI2, EXOSC4, SEPTIN14, MOB4, PUS7L, CIB2, TFG, DMP1, HAT1, TTC38, MBTPS2, AP2M1, PARM1, EHHADH, DIRAS1, ZNF304, KCTD19, SELENOT, RPS20, TSTD1, ATP11AUN, GNL3L, DEFB133, MOB2,
MFSD8, KCNQ3, PTK6, GARIN4, SLC35E2A, SRCAP, CIAO2A, EIF2AK2, CHMP1A, MIMS2, CHP1, OR6K3, NUBPL, OCRL, KPNB1, HTRA3, RPL13A, ADGRB3, ZNF541, ZNF532, IWS1, CHST12, PP12613, CYB5R5, PPEF2,
ANKRD50, GOLGA6L4, WBP1L, PTPN21, POC1A, ZNF577, AP4B1, PRCC, EI24, SAP18, XPOT, LOC102724204, SDSL, LRRC43, KBTBD4, RNF139, DRC11, QTRT2, WDPCP, ADGRG4, PPP2R5B, NHERF4, ZBTB26, KCNJ5, FARP2,
GPR107, CLSTN3, ALKBH3, MRPL48, CUL2, FOXJ2, LYLDT1, TIGD1, STX18, IL36A, KCTD9, GDAP1, SENP7, ZDBF2, CDHR1, SSH2, ZNF582, SH2D4A, UBR2, RAD1, CSF3, CCT6B, NUDCD2, AK8, CUEDC1,
MCF2L2, TMEM164, NABP2, LARP6, SACK1H, SAXO2, FRMD8, DSG2, GET1, CCDC57, SLU7, RHEBL1, PNISR, MKKS, RINL, TMA16, MIF, MIGA2, KRTAP8-1, LGR6, LOC101930363, HGH1, SRSF6, PBXIP1, DTHD1,
PES1, ANKUB1, R3HCC1L, VPS37D, SH2D5, PPIAL4D, PPIAL4G, FNDC9, REEP6, DRD1, LRIG2, NPIPB15, NLE1, ZNF382, CDC25C, NKX2-2, KRTAP19-4, SEC16B, GAN, COPS6, ASIC2, CPAMD8, GPX3, SLC46A3, CCDC102B,
CCDC86, NT5M, MPI, TSGA10, YIPF6, CRACDL, SPIRE2, LAP3, DPP10, ATP8B2, PABPN1L, ZNF804A, N4BP2L1, COMMD10, MRPL36, LFNG, GLI1, OR2T11, BAMBI, C12orf76, ANXA4, NOSIP, KIFBP, SHC2, RPL3,
PRRC2C, MORC2, MPDU1, SDR9C7, PRPF3, DACT1, NKX3-2, NSA2, JAKMIP2, UTP25, EMC10, RALGAPA1, TOM1, VEZF1, GDAP2, KIAA0825, LRRC10, ADGRF1, SCLT1, ACVR1, EFCAB3, SLC12A8, MAS1L, DPH7, LPGAT1,
OBP2A, MBNL1, RASSF8, ANAPC1, PINX1, BMF, TRMT10C, WDFY4, RFK, SNIP1, ZIM3, RNF125, BEGAIN, SOST, FMC1, FCRLB, CABP5, TFE3, CD276, PDF, FAM24A, FAM24B, DYNLT3, CARHSP1, EPS15L1,
RALBP1, HSPE1-MOB4, TSSC4, ID3, NAPEPLD, SH3PXD2A, R3HDM4, KRABD2, ABHD8, PSMC4, PARK7, AIRIM, MRPS23, HECTD3, SLITRK2, HEXIM2, ALKBH5, CXCL14, FZD4, RASD1, ATP2C2, CFAP300, ZDHHC18, VKORC1, HNRNPA0,
ARSA, NPIPB11, DNAI3, LGR5, FDFT1, MYRF, NPIPB8, MIR1915HG, NAXE, DLX5, RHPN1, GPR174, NHP2, ZFPL1, MYOM3, FAM228A, LOC113230, USPL1, MSTO1, RIT1, ATP13A1, USP34, REP15, SIX4, PARPBP,
TMSB15B, VCPKMT, SLC41A3, TMEM44, IL40, ZNF436-AS1, ZP1, WDR62, TBR1, RUFY4, PUS1, CLRN2, TMED4, TMED9, TRIM23, RUBCNL, IFT88, TMEM229B, PCM1, RPAP2, ADAM9, AASDHPPT, SLC30A5, HUNK, SCP2D1-AS1,
GOLGA8R, GOLGA8N, IPPK, RTKN, TOMM70, CEP70, SYCE3, HPSE, TRIM52, SON, CWF19L2, PTP4A2, NDUFAF6, TFDP1, KIF3B, CDIP1, NHSL1, CALHM4, PANK4, HOXC11, TBX18, DNAJC27, TIMP2, ALPL, OTUD4,
GADD45B, NYAP2, CRYGN, NUP93, SGMS2, RASD2, SPZ1, HINT3, VMA12, KDM4E, CFDP1, PREPL, BSX, HOOK3, HTR1D, KNTC1, FCF1, MAGEB4, OXTR, RUFY2, AGTPBP1, SVIP, CLPSL2, KLHL31, CRABP1,
PSMD12, ESYT2, TMEM18, LRRC8B, PRPF40A, FRMD4B, VPS8, PARP2, NPB, TM7SF3, TRIM40, ISCU, ARPC1A, PLEKHA1, C1orf94, XAF1, INTS15, FAM222A, GATA6, PKP1, MXRA8, TMEM62, EFNB2, NR1D2, PLCD1,
NBEA, VWA3A, ST6GALNAC6, STS, NCAM2, RPLP2, GLRB, CYREN, CDC73, HEPACAM2, GAD2, PHGDH, XKR4, RWDD4, TMEM52B, NGB, PPP2R3A, PPP3CC, ENOPH1, SRSF7, CCDC148, TRMU, ICE1, UBE2U, MFSD6L,
MRPS18C, RNF150, FAM25C, FAM25A, BCAT1, PDZD8, CYLC1, RARRES1, C1QTNF2, IFT20, BIRC8, SMYD3, ATG14, PALM, OTUD3, ZBTB7A, SF1, C10orf95, KLC3, EFTUD2, ANKRD34C, SHLD1, MVD, SPOCK1, PIR,
EBNA1BP2, RNF32, EPHA7, PRKAR2A, MPHOSPH9, LAMB4, SYT2, MZF1, ZNF546, DUSP16, FAIM, PTHLH, ASH2L, ARB2A, CYP46A1, ZC3H4, COL11A1, RBM45, TOB2, RPS6KA2, DCTN1, LIMA1, GPR158, PRKN, ZNF268,
C11orf96, GFRA3, FASTKD5, DRICH1, ARL14, MROH2A, HDAC9, ZC3H12D, ATXN7, ELMOD2, NOMO1, MET, ARMC7, TAS2R42, SNU13, AFDN, USP32, C9orf40, BEAN1, CDK19, KIAA1191, ANKRD18B, OR14J1, CIDEB, IRX1,
SCD5, CFAP52, SLC9A2, GTSF1, KALRN, ANKRD18A, EPHX4, TMEM176A, RNF187, GPC1, TBC1D16, SEMA3C, ITPRIPL1, SETD2, TCHP, KCNJ4, ZSCAN23, HSD17B12, FAM221B, NPHS1, CT83, CLDN9, CLDN6, BTG1, TAC1,
UPF1, THADA, ADCY1, FAM199X, TMCC1, ARHGAP33, FUCA2, TPRG1, TLX3, FAM180A, KDM1B, MID2, PLXNB2, ADAM17, NDUFAF2, ZDHHC11B, ZDHHC11, PSMD10, GGN, NUP188, TPST2, MSANTD2, BNIP1, FLJ40288, DNAJC18,
UBXN4, DHX58, STARD4, TAF6L, RPS6KL1, MRM3, NOTCH1, CEP44, HRH4, TGFB1I1, ATP10A, FHIP1B, OSTM1, HIP1, LARP1, FAM89A, GMPR, TANC2, CSDE1, ERLN, LRRC59, MMS19, YAE1, PCED1A, DPM1,
SOX17, GOLPH3, TFDP2, FAM194C, RAB6B, CLTA, UEVLD, CRAMP1, RPS7, NLRC4, ELP3, TMEM35B, MED26, PGLYRP2, KIAA0586, RTP2, NSMCE4A, GAB4, SETD9, PRMT2, NPSR1, TCFL5, UFC1, ZBTB21, MRPL39,
TRPV1, SHPK, AURKAP1, TYW3, CPT2, MEGF9, RFX3, RNF5, PCYOX1, KTI12, MAOA, CLHC1, ATG5, POLR3C, TBX10, HKDC1, SIDT1, TINAG, MRPS15, KDELR1, GRM1, ADORA3, TUBGCP4, FOXN1, ATF3,
SURF1, TMEM125, ECSIT, CLGN, CARD14, PPP2CA, RGL2, COMMD3, DONSON, SNX18, NELL2, AADAT, MSH6, ENTPD6, NOG, ADARB1, ZIK1, PCGF1, AGBL4, CDCA7, TMPRSS3, FOXP2, DHRS12, ISY1-RAB43, ZNF581,
METTL16, LTN1, C10orf62, ZFP57, FRAS1, ZC3H7A, MRPL23, SERPINF1, SHROOM2, AOC1, ZNF34, TM2D2, MTBP, NSF, TTLL10, TAFAZZIN, GORAB, MPL, LARP4, CAMK2G, SCAF1, ORAI3, DDX56, SLC9B2, FAM217A,
MT-ND3, PSMF1, NPIPB3, NPIPB4, CAMSAP2, HFE, SMARCAL1, C1orf198, LMO7, SLC16A7, RIOX2, ZNF345, MTMR10, MBIP, STAU1, C8orf33, RUVBL2, PHF21A, CCDC127, RHPN2, ZNF260, RPS15A, VSTM5, ARHGEF25, WDR3,
TXN2, ZNF397, KCNN3, GPRASP2, SLC35F5, ROPN1B, C1QTNF12, FAM209A, PGK2, UVSSA, ZNF503, NACC2, TBCC, WWP2, GPALPP1, CDH4, LINC01164, OPRK1, LMF2, SPRING1, DEPDC4, APOOL, GAREM1, YBX3, SUOX,
RBM4B, NMRK1, HACL1, SMG6, MTRES1, SSX7, SSX5, SSX3, SSX1, FANCC, ZSCAN21, MAN1B1, TRIAP1, ADAM23, CDC7, NME7, CCDC59, SLC60A2, PCDHB14, SDHD, ZNF383, MCL1, ANK3, CCDC110, TMEM175,
CUL4B, KRTAP27-1, RNF170, WASL, KIF1B, STX6, WWOX, IDH3A, PRDM4, UMAD1, MYOF, BATF2, PRSS53, TNK1, NDUFA7, SPSB3, SPMIP10, ERMAP, TMED1, ABHD11, ZBTB44, SLC9C2, KLHL29, YIF1B, GMNC,
ZDHHC7, PKP3, CCDC82, CDH18, VAC14, CASP7, UBE2H, WSCD2, HJV, FECH, GIN1, TTC16, SEC63, PPM1H, PTK2B, ANKRD7, TMEM108, SLC10A7, DOK7, LAMP5, CHM, CES4A, SF3B2, OGFOD3, KIAA0319L,
CIMAP3, RNF220, SCN3A, COQ3, DNAJB12, TOR1AIP1, IGSF11, CWC15, OR5A2, GPR108, GPR150, IFT80, FZD8, ALKAL1, DCST1, ALDH7A1, RBM12B, ATPAF1, RER1, PRR25, ISY1, CACNA1B, ADAMTS9, GCNT7, PRRX2,
RRAGC, PAPOLG, JAZF1, SLC5A11, PEA15, SMCO2, HCFC1R1, SFXN2, PLAAT3, PLAAT2, LHFPL4, SLC6A15, IL24, GID8, ARL5A, ARL5B, TTC1, ARFGAP1, DDX39A, STAM, STARD6, TAGAP, NAV1, KMT5C, SCAPER,
PRELID1, GJA10, PTAFR, STK17B, NPY5R, ATP1A1, STX5, CCDC6, ZBTB39, WDR90, LRWD1, KRT9, GBF1, IQUB, SNAPC4, PVRIG, CEP55, JMJD4, ARMC5, BORCS5, MAGT1, TUSC3, MBLAC2, CASP5, CHRD,
FAM20A, VPS45, EMC2, SYTL2, DCUN1D2, TNIP2, CRACD, MRPS2, CDKL4, POR, ABCA2, ADD2, DIABLO, KPNA3, SACK1B, C7orf57, LINC01558, TMEM248, TBC1D2B, MAN1A2, ZNF391, NBEAL1, ASB15, RAB23, MRS2,
EIF5A, IQCH, DLL3, NPM3, LPCAT4, TGFBR3, NUP62CL, MIRLET7BHG, SRFBP1, TFB2M, OCEL1, DENND4B, MYT1, VAMP5, HIBCH, ELOA, PLAC9, IPMK, SYTL4, ARID4B, OR13D1, EDA, DNAL4, EVI5, CSNK2A1,
ERI1, TRIM58, NOMO3, C6orf136, LOC101929829, ZFPM1, BIRC2, LUC7L2, CACNB4, GPR19, PNRC2, ECE2, FRMD1, LRRIQ3, TBCB, KLHDC8A, SPTAN1, SETDB1, EFCC1, NMUR1, PSMB1, ACADVL, DNAJC10, ELK4, TOLLIP,
SMC6, AJM1, IGF2BP3, OR4X2, MAPRE3, TSPAN13, FBXO27, DHDDS, AGBL5, MXI1, ATP2B1, ABHD6, C2orf15, CARS1, DMRT2, YWHAH, MTG2, HSPA4, WDR43, SH3YL1, VRK2, DPM3, AGGF1, C5orf15, HSP90B1,
SAT2, C15orf32, SYS1, RHBDL2, TTI1, TMEM131L, MMP16, GOLM1, AVL9, GRP, MARCHF10, CAMK4, PTGS1, NRSN2, CSMD3, LENEP, ABL2, TECR, LDB2, KAT7, ZNF774, GOT1L1, PARD6A, CD244, SLC36A1,
CADM1, ACSL6, TNFSF15, UBC, TMEM71, FAM81A, NTN1, GRINA, NCSTN, NEU1, TMEM138, FAM107B, PIKFYVE, LRRC31, ACBD5, ZFHX3, STRIP2, SWT1, P2RY1, LOC102723702, CAND2, KCNT2, PPME1, JADE3, CTXN2,
SLC30A7, IGFBP3, GLT8D2, PDP2, CHST11, MYH9, PYGO1, YPEL4, RECQL4, VSIG2, ABCG5, SOX6, CISH, P4HB, GPC5, FAM219A, STYXL2, TET2, DISC1, BUD13, ZNF333, LZTS2, ALOXE3, ARHGEF39, EIF3L,
ITGA1, GPAM, ABHD12B, ALB, GASK1A, ENHO, PPP1R26, MIEF2, PMPCA, ISG15, SULF2, MYBBP1A, PHLDA1, PHLDA3, SUPT16H, CHCHD2, CARMIL3, TRIM41, CD300LD-AS1, SPATA20, ARHGAP20, KAZALD1, HMOX2, RAI14, SCN11A,
ST3GAL1, ZNF572, SLC23A3, RXFP3, MRPL40, RIPPLY3, SUPT7L, PDIA6, PTPN4, TLE2, GIMAP5, SMG7, MFHAS1, CEMP1, ATPAF2, UNC50, LIX1, DGAT2, TMTC3, CLRN1, NID2, CCDC34, ARHGAP11A, PEX11B, MRPS28,
CDON, OR51Q1, APLNR, STAT2, MRPS14, CCDC83, SORBS2, WRAP73, MID1IP1, RAB17, ZCWPW2, NPY1R, SHTN1, EIF3F, SLC19A3, IQCJ, EFNA2, ITPR3, PLA2G2A, NLRP5, ISLR, EFCAB12, SLC7A4, C17orf75, TIMM17A,
PFKM, HEPN1, GPATCH2L, PARG, LOC81691, CGRRF1, LINC03040, URB2, ACSM4, PILRB, BRCA1, PIDD1, RPS9, GUSB, ZNF529, TLE1, KLHL20, KCTD17, SASS6, MGAT2, DMXL2, HSPA2, L3MBTL3, NEDD8-MDP1, MDP1,
ASIC4, TNFRSF1A, ARHGEF2, TMPRSS11F, KIF2C, CETN1, IL18RAP, CEP128, QRICH2, RBM27, CCNJL, CDH1, VNN3P, C11orf86, IRAK3, SPATA13, TAF4B, TSACC, RERG, BANF2, ASCL3, C1orf216, CCT6A, SCRIB, CNN3,
RAD51AP2, HINT1, TGM6, BCORL1, AACS, FOS, CDCP1, MARK1, MACO1, SAP30, LOC101930059, ZNF576, COL24A1, BUB1, MUC1, CDC34, ATG12, TTLL2, ALDH1A3, GMEB2, WFIKKN2, MMP10, DLGAP4, SLC2A10, C8orf58,
RINT1, SPMIP8, VANGL1, RIF1, DCAF7, CCDC186, BTBD7, KIF15, CNTN6, TMEM234, HOMEZ, NGRN, RABEPK, FGF19, KMT2D, RAB4A, PDE8B, ADCY6, IFIT3, OTP, BMS1, NME8, NSUN2, ZNF547, SAV1,
PNKD, TOR3A, RASGEF1A, PLCXD2, ACOT2, ACOT1, LOC148413, SEL1L, CCT3, INSIG2, WWC3, CRCP, TST, CTHRC1, C22orf23, SLMAP, TCIRG1, SPTBN1, CASS4, CYGB, WRAP53, ZFYVE1, C10orf88, ARGLU1, ATN1,
TRIML1, DAPP1, GEMIN2, ACOT12, VAMP4, TMEM94, MPC2, OMA1, DST, PTTG1IP, VSTM2L, ACSL1, TMCC3, PLA2G5, CERKL, TTF1, COL5A3, VASH2, WWC1, TXNDC15, SMOX, SERTAD4, ZNF530, KLHDC4, PBDC1,
SORCS3, KCTD3, CENPH, TOR4A, SCN3B, KCNH6, RGS14, ACSF2, ACLY, TSPAN6, DPY19L4, GJD2, AGAP4, AGAP9, AGAP11, OGFOD1, HECA, SPIC, APEH, TTI2, PAQR9, C5orf24, LOXHD1, OTOR, PTRH1,
NOB1, EAPP, LMNTD1, GPR45, UFL1, MTM1, MIDN, PSKH1, ZNF527, CYBC1, ARIH1, CFAP221, AP1AR, OR5T1, GABRR2, SEMA3G, HTATIP2, ALPK1, CNOT12, IFIH1, ATP6V0D1, CMSS1, ZNF317, TMEM45B, HS1BP3,
RTL10, POLE3, CWC22, SS18, LOC102723473, FAM187B, ITGB7, MSX1, EPB41L1, VPS53, ANGPTL5, METAP1, CTXN1, DHX57, JMJD7, PLA2G4B, JMJD7-PLA2G4B, CLDN5, LRRC72, TBC1D21, IFFO2, COL5A1, WASF1, PCDHB15, PTGDS,
UNC45A, TRUB1, ACO1, TSPO, PTPRF, ZNF354A, RNF145, CTBP2, AMBRA1, REV3L, KDF1, NFS1, EPHA10, PLCL2, MRPL32, FKBP7, ST7, ZNF540, DNAJC24, TRMT61B, FASTKD4, CTSB, TMEM47, ZCWPW1, TNRC18,
CELSR3, IFNG, SLC5A5, SLC30A9, TRMO, ZNF248, CDKN2AIP, SCG2, ARHGAP31, TMEM165, PPCS, PRRG2, RAB5A, CCNL1, NOL4, ZNF750, MAP9, ZNF783, METTL15, KCNJ16, RORA, HCFC1, DAND5, PTPN20, SPIDR,
PDRG1, MRAP2, CENPB, OPN3, TBC1D20, G6PC1, MYLK3, BAG6, SRRM5, PGM1, HSFX2, MFNG, XKRX, FAM167A, HHIP, SPG21, FTSJ3, RNF8, RECQL, KATNBL1, CFAP141, BAIAP3, SNRPD1, DCTN3, CCDC112,
NR1I3, OAS1, ATF5, EXOSC2, MKS1, CXCR1, SF3B6, GPN3, SPDYE4, PTCD3, OPALIN, RRS1, SERPINB5, OTUD1, MAN2A1, HPS6, ZNF606, DHX38, RB1CC1, DTNB, MKNK2, SSTR1, RHBDD1, ABHD1, KCNA2,
USP4, H1-8, SLC39A8, NECAP2, MOSPD1, DIS3L2, RPL23A, PDC, P2RX3, MRPL22, WDR19, GNRH1, GAL3ST4, ATF6, RPE, RPEL1, TLR3, SIGLEC7, NR2C2AP, LYG2, TGS1, LRRC69, BNC2, PCDHGB3, MICOS13,
ZNF189, FRYL, KCNE4, TNFSF14, VASH1, CCNI2, SEMA4G, NUDT16L1, ACSS2, DNAJA1, KCTD20, WDR13, GARIN5B, HSPA14, CTBP1, ALG2, PDE4DIP, GSTM2, PC, CHMP4C, WEE2, TWF1, CFAP107, EEF1D, ADGRA3,
RNF180, HMGCS1, NMS, ITGA6, PSMA3, LTA, NEK4, EXOSC10, AIFM3, DENND5B, RNF39, NONO, STARD7, PPP1R3B, SSR3, PPARD, TTC17, PODXL2, GRHL2, ATP6V1A, BRINP3, EDARADD, SUMF2, NAP1L3, ALDH1L2,
CD2BP2, ABCC3, NLRP14, HSCB, ANKRD13C-DT, GRAPL, ST6GALNAC1, TERB1, ACVR2B, PRKG2, SRPK3, CCAR2, PRSS27, MPRIP, SLC39A6, ANO10, IL25, PRSS57, SCTR, ZFAND2B, CATIP, MIEN1, SEC61B, NHLRC2, TARBP1,
FIRRM, TTC22, ZBTB10, KLHL8, GUCY1A1, MYH10, SARS2, GIPC2, CDC42EP3, COL13A1, TEX35, EHMT2, MARVELD2, LOC100129603, ERO1B, CHD7, CLMP, NUDC, NKAIN4, RABL2B, DNAJB1, RPL28, GRIN2D, KIF21A, YPEL1,
YPEL3, YPEL2, NDEL1, CEACAM16, HS6ST3, NAA60, ZNF135, EIF3J, ATP13A3, USP6, LSM14B, GPATCH2, CACNA1G, SFXN4, BMP4, TGFB3, NTN4, GSTO2, GABARAPL1, ESPNL, RHBDD3, ZNF148, PRR11, HOOK2, MROH7,
SPATA6L, ASXL3, EBAG9, ZNF490, SRP68, ESF1, RNF175, FAM185A, CHPF2, GJB5, RMDN3, GGA2, MAPDA, GRTP1, MEGF10, LAYN, FNBP4, ACSF3, MBTD1, PCDHA2, RGS16, VTI1A, ANGPTL1, LTV1, ZNF766,
LOC102724007, AXIN2, PTER, RNF26, SLC27A6, ZNF674, USP42, NXPE2, CHKA, TRMT1L, MRPS5, PDE4B, VN1R4, TRIM55, ARHGEF3, REXO1, SLC7A2, SMPD4, ARSB, HADHA, WT1, IL1RAP, ZC3H3, G3BP1, SEMA3F,
SFRP5, FOSL2, PAPSS1, RBKS, LOC102723848, MYMK, SH2D1B, HIC2, DOK1, NPR3, NQO1, TIGD4, DAP, ARHGAP10, KIAA1143, CFAP92, ARHGAP1, IRAK2, MS4A8, LMO2, POLR3K, FGFR2, MACROH2A1, H2AJ, H2AC25,
H2AC13, H2AC7, H2AC11, H2AC1, H2AC6, H2AC18, H2AC21, H2AC20, HP1BP3, LRRC66, EIF4B, KSR2, PRRT3, LRRC37B, ACBD4, MAGI3, IFT81, SSBP2, ABCF2, RAD17, ERO1A, B3GAT3, REX1BD, NMRAL1, VWC2,
ARHGEF35, SMPD3, JPH2, EPHB3, GNAI1, TEKT1, IQCC, HOXA10, C21orf58, MED20, TJP3, NSD2, CCDC144A, RCOR1, FAT3, GPR176, PLEKHG2, VIP, ZNF574, PAPOLA, FAM13B, CPSF7, STX16, VARS1, LDLRAD2,
POU6F2, DCTN6, SLC22A7, LOC100507855, ATOH7, ZNF580, ELP5, MAPK8, SLC45A4, TTLL7, BCL9L, CNNM4, CCDC70, ERCC6L, SCARB2, IL12A, SMAD2, MRTO4, EPS8L2, CMPK2, OR5V1, EVA1B, SSX2IP, NPDC1, SOX8,
FTO, FGF10, ACAA2, RABL2A, CRTAC1, PCCA, SLC30A1, ORC3, FHDC1, GTF2H3, CRTC2, BOD1, BOD1L2, TIFA, SLC5A12, NCLN, ZNF569, B4GALNT2, NOP2, TENT4A, NDUFV1, ETAA1, DIAPH3, TIMP3, ARHGAP32,
ATP2B3, CBLB, RSPO2, MAPT, ATMIN, IMMP1L, GPT2, PDXDC1, KDSR, PRPF4, ABCC10, DNAH1, PNPLA7, NECTIN2, SAXO1, NDUFB3, PFDN5, OSGEP, ZXDB, ZXDA, AMD1, NOX5, TSNAXIP1, BCAM, TM2D1,
RDH14, PRPF6, USP21, SLC37A4, ZNF30, LOC100506302, IMPACT, SLC20A2, PPP2R3C, NAT8, CFL2, ZRSR2, UBB, IL36R, MCUB, SUPT5H, ZC3H7B, PANK2, CPED1, CGN, NUTF2, TEX2, CLEC12B, SYT14, SLCO5A1,
PDCD10, PPP2R2B, CACNB1, DUSP28, ZCCHC2, SYT15, ADCY10, SMCO3, GLRX3, SPRY3, CABCOCO1, PKIA, HSBP1L1, PRXL2C, NAXD, CEP164, CSTF3, PCDH18, VSIG8, TMEM181, UCHL3, TMEM51, TRIM32, MRGPRE, GPRC5C,
PIWIL3, ACKR3, IST1, CALU, PPP1R3F, SPTBN4, SVIL, UGGT2, LAMP2, HASPIN, TREX2, VTA1, TMEM225, C1orf220, ALCAM, BROX, MAF1, CCDC85C, NWD1, RPL23, MAP3K20, DEPDC1B, ZBED8L, ZBED11, ARFIP2,
MCC, LRRC17, EID2B, GNA13, ABCB6, LURAP1, CNOT4, GALNT12, GALC, NRROS, RANGRF, ARFGEF2, RAP1A, NOM1, PIGX, RIC8A, ZNF565, LDLRAD3, PEAR1, MITD1, LSM5, RHOBTB3, C8orf44-SGK3, SGK3, ACSM6,
ANXA2R, LTK, CHRNA7, ACAP3, MPC1, WNT8A, SLC25A17, CEACAM4, POFUT1, MEN1, RPF2, JUP, SLC6A6, ITSN1, VPS18, KCNJ6, MIA, POC1B, SHROOM3, GNB1L, MAB21L4, CLDN3, DMAP1, C1orf21, MCRS1,
PPM1E, BTN3A1, POMK, ERCC6L2, VAMP7, CCDC28B, TMEM237, ZNF251, NKAIN2, HDLBP, TSHR, PRR29, CDC6, CISD2, POLR3H, PCDH11X, SHISAL2A, UNC13A, ARHGAP44, KPNA5, FAM161A, DNAJC17, PRICKLE2, RRAGA, RRAGB,
ACSS1, BCAS3, CBLC, CC2D1A, LDAF1, TSPAN31, DELE1, SETD5, PRDX4, GNB1, GNB3, GNB2, KCNJ8, PEAK1, PNMA2, CYP4Z1, FCRL5, SERINC4, MYO7A, ABLIM3, BET1L, DBNDD1, BAG3, C2CD4B, XKR9,
GJB2, WDR89, KLC1, NAP1L1, RGS6, GPANK1, GPC3, COPZ2, UBE2E1, UBE2E3, ZDHHC23, OAT, LINS1, HTR1F, GJC3, CRIP3, DEFB125, VCL, PSMD8, FLACC1, BOLA3, NAT10, C2CD2L, ZNF654, MPND,
CFAP47
